Gene set: CHIA
Species: Homo sapiens
Database: Enrichr library BioPlex 2017
Set type: proteins that physically interact with the named protein or belong to its complex
Resource: http://bioplex.hms.harvard.edu/

Genes (12):
- BIRC6 (baculoviral IAP repeat containing 6)
- GNAL (G protein subunit alpha L)
- GNB2 (G protein subunit beta 2)
- MINDY1 (MINDY lysine 48 deubiquitinase 1)
- MOCOS (molybdenum cofactor sulfurase)
- RNF123 (ring finger protein 123)
- RUFY3 (RUN and FYVE domain containing 3)
- SLC2A8 (solute carrier family 2 member 8)
- TPP2 (tripeptidyl peptidase 2)
- TUBA4A (tubulin alpha 4a)
- UBAC1 (UBA domain containing 1)
- UBR4 (ubiquitin protein ligase E3 component n-recognin 4)
